Organism: Rattus norvegicus
Source: Rat Genome Database disease ontology annotations
Evidence codes: ISO sequence orthology; ISS sequence or structural similarity

Genes annotated directly (2):
- Atp2b2 (ATPase plasma membrane Ca2+ transporting 2): ISO from ClinVar PMID:25741868
- Serac1 (serine active site containing 1): ISO from OMIM; ISO from ClinVar PMID:16199547; ISS from MouseDO

Disease: 3-methylglutaconic aciduria with deafness, encephalopathy, and Leigh-like syndrome
A 3-methylglutaconic aciduria that has material basis in homozygous or compound heterozygous mutation in the SERAC1 gene on chromosome 6q25.3.
Identifier: DOID:0110001
Synonyms: 3-methylglutaconic aciduria type 6; 3-methylglutaconic aciduria type VI; MEGDEL; MEGDEL syndrome; MGCA6; SERAC1-RELATED DISORDER
Parent terms: is a autosomal recessive disease; is a 3-methylglutaconic aciduria; is a syndrome; is a Leigh disease; is a Deafness
